PIP4K2C (phosphatidylinositol-5-phosphate 4-kinase type 2 gamma)
Homo sapiens, KEA3, ARCHS4.coexp library

Content: genes co-expressed with the kinase across public RNA-seq samples

Co-expressed genes (300):
AARS1, ACLY, ACTN4, ADAM15, ADRM1, AJUBA, AKT1, ALDOA, ANAPC2, ANKRD52, ANLN, ANXA3, ANXA7, ANXA8, AP1M2, AP1S1, AP2B1, AP2M1, APH1A, APLP2, ARCN1, ARF1, ARF3, ARHGEF16, ARHGEF34P,
ARHGEF5, ASPH, ATP1A1, ATP5F1B, ATP6V1C1, B3GNT3, B4GALNT1, BAIAP2, BAIAP2L1, BCL9L, BECN1, BSG, CANT1, CAPN1, CBLC, CCDC47, CCT6A, CDC42BPG, CDC50B, CDH1, CDH3, CDS1, CELSR1, CEP170B, CERS2,
CGN, CHMP1A, CHMP4C, CHTF8, CKMT1A, CKMT1B, CLDN7, CLPTM1, CLSTN1, CLTC, CLUH, CMTM4, CNOT12, COL17A1, COPG1, COPZ1, CORO1B, CPSF7, CRB3, CSDE1, CTNNA1, CTNND1, CYB561, DAG1, DCTN2,
DDOST, DDR1, DGCR2, DHCR7, DNAJC5, DPP3, DSG2, DSP, DSTN, EEF1A2, EEIG1, EFR3A, EGFR, EIF4G1, EIF4H, ELF3, ELMO3, ENTPD2, EPCAM, EPHA2, EPN3, EPS8L2, ERMP1, ESRP1, ESRP2,
ESYT1, EZR, F11R, FAM120A, FAM3C, FKBP4, FLII, FLNB, FOXA1, FXYD3, FZD6, G6PD, GALNT3, GANAB, GATA3, GIPC1, GJB3, GJB5, GLI1, GNB2, GNS, GPR107, GPR39, GPRC5A, GRHL2,
GRINA, HACD2, HDGF, HDLBP, HID1, HOXC13, HR, HSPB1, HYOU1, IARS2, IGSF3, IRAK1, IRF6, ISY1-RAB43, ITGA3, ITGB4, ITGB6, ITPR3, JPT2, JUP, KCNK1, KCTD10P1, KDELR2, KIR2DS1, KLC2,
KLF5, KRT18, KRT19, KRT7, KRT8, KRT80, LAMA3, LAMA5, LAMB3, LAMC2, LAMP2, LASP1, LGALS3BP, LRP11, LRRC59, LSR, LURAP1L, LYPLA2P2, MAL2, MARK2, MARS1, MBD6, MINK1, MLF2, MRPL49,
MST1R, MUC1, MYO1B, MYO1D, MYOF, NACC1, NCEH1, NECTIN1, NFE2L1, NHERF1, NHSL3, NOMO2, NPTN, NRSN2, OS9, P4HB, PCNX3, PDIA3, PERP, PES1, PIGT, PIP5K1A, PISD, PITRM1, PKM,
PKP3, PLXNB2, PPL, PRKAR1A, PRLR, PRNP, PROM2, PRSS8, PSMD2, PSMD3, PSME3, PTPA, PTPRF, PTPRK, PVR, PXN, PYGB, RAB1B, RAB25, RAB5B, RAB5C, RAB7A, RAD23B, RARG, REEP5,
RHOD, RIPK4, RNF167, RPN1, RPN2, RPS6KA4, S100A11, S100A16, SACK1B, SACK1H, SDC4, SDF4, SEC16A, SEC23B, SEC24C, SEC61A1, SEMA4B, SERINC2, SERPINB5, SF3B4, SLC16A13, SLC27A4, SLC35A2, SLC39A1, SLC39A7,
SLC3A2, SLC9A1, SLC9A2, SMARCD2, SMG5, SOWAHB, SPINT1, SPINT2, SPR, SQSTM1, SRPRA, SSH3, ST14, STARD10, STIP1, SUMF2, SURF4, TGFA, TM9SF2, TM9SF4, TMBIM6, TMED10, TMED2, TMED9, TMEM132A,
TMEM184B, TMEM54, TMEM63B, TNFRSF12A, TNFRSF21, TPD52, TPD52L2, TRAF7, TRIM37, TSPAN13, TSPAN15, TSPAN17, TTC39A, TUBB4B, TUFT1, TWF1, UBC, UBE2Z, UBE3C, USP5, VOPP1, WWC1, YKT6, ZDHHC5, ZNF664
